Organism: Mus musculus
Source: Rat Genome Database disease ontology annotations
Evidence codes: IAGP association of genotype and phenotype; ISO sequence orthology

Genes annotated directly (1):
- Lmod3 (leiomodin 3 (fetal)): IAGP from MouseDO; ISO from OMIM; ISO from ClinVar PMID:17576681

Disease: nemaline myopathy 10
A nemaline myopathy characterized by early-onset generalized muscle weakness and hypotonia with respiratory insufficiency and feeding difficulties that has material basis in homozygous or compound heterozygous mutation in the LMOD3 gene on chromosome 3p14.
Identifier: DOID:0110931
Synonyms: congenital myopathy 10; LMOD3-RELATED CONDITION; NEM10
Parent terms: is a autosomal recessive disease; is a nemaline myopathy
